microRNA set: Fam120a
Species: Mus musculus
Database: miEAA, NPInter mature

microRNAs (21):
mmu-miR-126a-5p mmu-miR-132-3p mmu-miR-142a-3p mmu-miR-181a-5p mmu-miR-181b-5p mmu-miR-181c-5p mmu-miR-181d-5p mmu-miR-186-3p mmu-miR-20a-3p mmu-miR-212-3p mmu-miR-326-3p mmu-miR-329-3p mmu-miR-33-3p mmu-miR-330-3p mmu-miR-340-3p mmu-miR-3472 mmu-miR-362-3p mmu-miR-382-3p mmu-miR-421-3p mmu-miR-669g mmu-miR-770-3p
